TG(16:0/22:5(4Z,7Z,10Z,13Z,16Z)/22:1(13Z))
Homo sapiens, Harmonizome dataset HMDB Metabolites of Enzymes

Link: http://www.hmdb.ca/metabolites/HMDB44456
Set type: metabolite
Association: protein-metabolite associations by manual literature curation
Measurement: association by literature curation

Genes (34):
CPT1B MTTP CETP PNPLA4 LPL LIPG MOGAT2 DGAT1 PLB1 APOA5 MOGAT3 DGAT2 APOE CPT2 CPT1A LIPF LIPA CES1 CEL LIPC LIPE CD36 APOB PNLIPRP1 PNLIP
APOA4 P4HB PNLIPRP2 APOC3 APOA1 SLC27A1 MOGAT1 PNPLA3 MGLL
